Disease: DEVELOPMENTAL DELAY, IMPAIRED GROWTH, DYSMORPHIC FACIES, AND AXONAL NEUROPATHY
Species: Rattus norvegicus
Database: Rat Genome Database disease ontology annotations
Description: A complex neurologic disorder characterized by impaired motor and intellectual development, hypotonia, poor overall growth, usually with short stature and microcephaly, and subtly dysmorphic facial features. Affected individuals have distal muscle weakness and muscle atrophy resulting in delayed acquisition of motor skills and persistent gait abnormalities.
Identifier: DOID:9001354
Synonyms: DIGFAN
Parent terms: is a axonal neuropathy; is a Facies; is a Developmental Disabilities
Evidence codes: ISO sequence orthology

Genes annotated directly (2):
- Morc2 (MORC family CW-type zinc finger 2): ISO from OMIM; ISO from ClinVar PMID:25741868
- Nkap (NFKB activating protein): ISO from ClinVar PMID:25741868
